# Coronal cleft vertebrae

Organism: Homo sapiens
Source: Human Phenotype Ontology gene annotations

Frontal schisis (cleft or cleavage) of vertebral bodies.

Genes with this phenotype in their diseases (18):
- ALDH1A2 (aldehyde dehydrogenase 1 family member A2): diaphragmatic hernia 4, with cardiovascular defects (OMIM:620025, 1/3)
- ARSL (arylsulfatase L): Brachytelephalangic chondrodysplasia punctata (ORPHA:79345, occasional)
- CHST3 (carbohydrate sulfotransferase 3): spondyloepiphyseal dysplasia with congenital joint dislocations (OMIM:143095)
- COL11A2 (collagen type XI alpha 2 chain): Autosomal recessive otospondylomegaepiphyseal dysplasia (ORPHA:1427, occasional); otospondylomegaepiphyseal dysplasia, autosomal recessive (OMIM:215150)
- COL2A1 (collagen type II alpha 1 chain): Kniest dysplasia (ORPHA:485, occasional); Kniest dysplasia (OMIM:156550, 1/1)
- CSGALNACT1 (chondroitin sulfate N-acetylgalactosaminyltransferase 1): skeletal dysplasia, mild, with joint laxity and advanced bone age (OMIM:618870, 3/3)
- FLNB (filamin B): atelosteogenesis type I (OMIM:108720, 1/1); Atelosteogenesis type III (ORPHA:56305, frequent); Atelosteogenesis type I (ORPHA:1190, frequent)
- GNPAT (glyceronephosphate O-acyltransferase): rhizomelic chondrodysplasia punctata type 2 (OMIM:222765, 1/1)
- HSPA9 (heat shock protein family A (Hsp70) member 9): even-plus syndrome (OMIM:616854, 3/3)
- HSPG2 (heparan sulfate proteoglycan 2): Schwartz-Jampel syndrome type 1 (OMIM:255800, 1/3)
- IARS2 (isoleucyl-tRNA synthetase 2, mitochondrial): cataract-growth hormone deficiency-sensory neuropathy-sensorineural hearing loss-skeletal dysplasia syndrome (OMIM:616007, 1/1)
- LAMA5 (laminin subunit alpha 5): bent bone dysplasia syndrome 2 (OMIM:620076, 2/3)
- LONP1 (lon peptidase 1, mitochondrial): CODAS syndrome (OMIM:600373, 4/9); CODAS syndrome (ORPHA:1458, very frequent)
- PEX7 (peroxisomal biogenesis factor 7): rhizomelic chondrodysplasia punctata type 1 (OMIM:215100)
- SLC10A7 (solute carrier family 10 member 7): short stature, amelogenesis imperfecta, and skeletal dysplasia with scoliosis (OMIM:618363, 1/5)
- SLC26A2 (solute carrier family 26 member 2): atelosteogenesis type II (OMIM:256050)
- TRIP11 (thyroid hormone receptor interactor 11): Odontochondrodysplasia 1 (OMIM:184260)
- TRPV4 (transient receptor potential cation channel subfamily V member 4): Spondylometaphyseal dysplasia, Kozlowski type (ORPHA:93314, occasional)

Identifier: HP:0003417
Synonyms: coronal cleft of vertebrae; Coronal clefts; Coronal vertebral clefts; Vertebral coronal clefts
Parent terms: is a Vertebral clefting
